Organism: Mus musculus
Source: CellMarker 2.0
Tissue: Brain
Condition: normal

Marker genes (10):
- Hk2 (hexokinase 2): experiment (PMID 34873037)
- Rorc (RAR-related orphan receptor gamma): experiment (PMID 34873037)
- Irf4 (interferon regulatory factor 4): experiment (PMID 34873037)
- Cish (cytokine inducible SH2-containing protein): experiment (PMID 34873037)
- Ccr6 (C-C motif chemokine receptor 6): experiment (PMID 34873037)
- Rora (RAR-related orphan receptor alpha): experiment (PMID 34873037)
- Tmem176a (transmembrane protein 176A): experiment (PMID 34873037)
- Il17f (interleukin 17F): experiment (PMID 34873037)
- Fosl2 (fos-like antigen 2): experiment (PMID 34873037)
- Rbpj (recombination signal binding protein for immunoglobulin kappa J region): experiment (PMID 34873037)

Cell type: T helper 17(Th17) cell, Brain
Cell Ontology: CL:0000899
Papers: TNF plays a crucial role in inflammation by signaling via T cell TNFR2. Proceedings of the National Academy of Sciences of the United States of America 2021 (PMID 34873037)
